Organism: Homo sapiens
Source: DisGeNET, curated associations
Class: Disease or Syndrome

Associated genes (5):
- RET (ret proto-oncogene): score 0.74; CTD, GENOMICS_ENGLAND, ORPHANET; 1 papers
- ITGA8 (integrin subunit alpha 8): score 0.61; CTD, ORPHANET; 1 papers
- GREB1L (GREB1 like retinoic acid receptor coactivator): score 0.42; ORPHANET; 2 papers
- FREM1 (FRAS1 related extracellular matrix 1): score 0.41; CTD; 1 papers
- FGF20 (fibroblast growth factor 20): score 0.40; ORPHANET; 1 papers

Disease: Congenital absence of kidneys syndrome
UMLS: C1609433
